# Baller-Gerold syndrome

Organism: Homo sapiens
Source: Enrichr library Jensen DISEASES
Set type: genes associated with a disease
Resource: http://diseases.jensenlab.org/

Genes (10):
- RECQL (RecQ like helicase)
- CECR2 (CECR2 histone acetyl-lysine reader)
- DDX11 (DEAD/H-box helicase 11)
- SALL1 (spalt like transcription factor 1)
- FANCB (FA complementation group B)
- RECQL5 (RecQ like helicase 5)
- ERCC3 (ERCC excision repair 3, TFIIH core complex helicase subunit)
- BRIP1 (BRCA1 interacting DNA helicase 1)
- WRN (WRN RecQ like helicase)
- ERCC2 (ERCC excision repair 2, TFIIH core complex helicase subunit)
